Term: ICD10:G258
Species: Homo sapiens
Database: DISEASES (Jensen lab), knowledge channel; confidence from 1 to 5

Genes annotated directly: confidence 5, MedlinePlus (6):
- BTBD9 (BTB domain containing 9)
- MAP2K5 (mitogen-activated protein kinase kinase 5)
- MEIS1 (Meis homeobox 1)
- PTPRD (protein tyrosine phosphatase receptor type D)
- SKOR1 (SKI family transcriptional corepressor 1)
- TOX3 (TOX high mobility group box family member 3)
